Organism: Rattus norvegicus
Source: Rat Genome Database disease ontology annotations
Evidence codes: ISO sequence orthology

Genes annotated directly (1):
- Prkaca (protein kinase cAMP-activated catalytic subunit alpha): ISO from OMIM; ISO from ClinVar PMID:25741868

Disease: Cardioacrofacial Dysplasia 1
Identifier: DOID:9004765
Synonyms: CAFD1
Parent terms: is a Cardioacrofacial Dysplasia
